# MAPK8 (mitogen-activated protein kinase 8)

Organism: Homo sapiens
Source: KEA3, PhosphoNetworks.rawKSI library
Content: substrates found on protein microarrays (PhosphoNetworks)

Substrates (260):
ABI2, ACAD8, ACAP2, ANKS1A, APBB1, ARAP1, ARID3B, ARMC6, ASAP2, ASCC1, ASPSCR1, ATF2, ATF6, ATF7, ATN1, BAGE2, BARHL1, BRCA1, C19orf25, CARHSP1, CC2D1A, CCDC25, CCM2, CD59, CDC25A,
CDK2AP1, CHAF1B, CIAO1, CITED1, CNOT6, CPTP, CRIP1, CSAG2, CSDE1, CSRP3, CSTF2T, CTTN, CUEDC2, DDX28, DMWD, DYNC1I1, DYRK1B, E2F7, E2F8, EDF1, EEF1B2, EIF1AD, EIF2AK1, EIF4A2, EIF4B,
EIF4H, ELK1, ENY2, ERCC8, ERF, ETV1, ETV7, EVX1, EXOSC7, EZH1, FAM110D, FBL, FBP1, FBXO3, FHL1, FIP1L1, FOSL1, GABPB2, GATA3, GLRX2, GOT1, GSPT1, HBS1L, HCFC2, HHAT,
HMG20B, HPCA, HSF1, IL17RA, ING5, IRF3, JADE1, JAZF1, KAT5, KCNIP1, KCNIP2, KGD4, KHDC4, KHDRBS2, KHNYN, LARP6, LINC00471, LRRFIP1, LZTFL1, LZTS1, MAD2L2, MAGEB1, MAPK1, MAPK12, MATR3,
MBNL1, MBNL3, MDM4, MEF2B, MEIS2, MITF, MLLT1, MLX, MRPL10, MRPL16, MSANTD2, MTF2, MYRF, NBPF3, NCBP2, NCOA4, NDUFB1, NEK3, NELFA, NPM1, NRF1, NRIP3, NUCLEOLIN, NUDCD3, NUDT21,
NUDT3, NUP35, NXF3, ODC1, PAGE4, PANK1, PARK7, PAXBP1, PCBP4, PER1, PHF1, PIR, PITX1, PKNOX1, PKNOX2, PMS2P3, PNKD, POGK, POLR1C, POLR1D, POU6F1, PPARA, PPIE, PPP1R13L, PPP1R8,
PPP2R1A, PPP2R1B, PQBP1, PRDM10, PRP4K, PSMA6, PSPC1, PTPRF, PYGO2, R3HDM2, RAB14, RAD23A, RAD23B, RBBP5, RBM12, RBM17, RBM38, RBPJ, RBPMS, RCHY1, RGS14, RHOXF2, RNASEH2C, RNF2, RNH1,
RPA1, RPA2, RSBN1, RSRC2, RUNX1T1, RUVBL2, RXRA, SF3B1, SHOX, SIX1, SLC4A1AP, SMAD3, SMAD4, SMC3, SNRNP70, SNUPN, SRF, SRRM3, SRSF1, SRSF10, SRSF2, SRXN1, SSX4, STON1, STUB1,
SUFU, SUMO1, SUMO2, SUMO3, SUMO4, TBC1D22A, TBR1, TBX6, TCEAL6, TDP2, TFAM, TIA1, TIMM23, TMIGD2, TOMM40, TOX4, TRIM16, TRIM24, TRIM28, TRIP6, TRIR, TRNT1, TSC22D4, TSPYL3, UBE2A,
UBE2V1, UBXN1, VAMP3, VAMP4, VDAC1, WDR45B, XPA, XPO1, XRCC4, YTHDC1, YWHAE, YWHAH, ZBED1, ZBTB16, ZBTB18, ZCCHC14, ZCCHC8, ZDHHC16, ZDHHC19, ZHX1, ZHX3, ZMYM3, ZMYM5, ZNF25, ZNF280D,
ZNF34, ZNF345, ZNF385A, ZNF397, ZNF45, ZNF48, ZNF784, ZPR1, ZSCAN18, ZSCAN20
